# preaxial polydactyly

Organism: Homo sapiens
Source: Harmonizome dataset HPO Gene-Disease Associations
Set type: phenotype
Association: gene-phenotype associations by mapping disease genes to disease phenotypes
Measurement: association by data aggregation

A form of polydactyly in which the extra digit or digits are localized on the side of the thumb or great toe. (Human Phenotype Ontology, HP_0100258)

Genes (60):
ABCC9 ACTB ACTG1 B9D1 B9D2 BCOR BHLHA9 BMP2 BMP4 CC2D2A CEP290 CHD7 DYNC2H1 DYNC2I1 DYNC2I2 EFNB1 EFTUD2 FGF10 FGFR1 FGFR2 FGFR3 FLNA GATA4 GJA1 GLI3
HOXD13 HYLS1 IFT80 KCNJ8 KIF7 LETM1 LMBR1 MEGF8 MIPOL1 MKS1 NAA10 NEK1 NELFA NSD2 OFD1 PHF8 RAB23 ROR2 RPGRIP1 RPGRIP1L SALL1 SALL4 SATB2 SEMA3E SHH
SUMF1 TCTN2 TCTN3 TFAP2A TMEM216 TMEM231 TMEM67 WDPCP WDR35 ZSWIM6

Link: http://compbio.charite.de/hpoweb/showterm?id=HP:0100258
